GO term: nucleotide-excision repair, DNA gap filling
Species: Drosophila melanogaster
Database: Gene Ontology annotations
Description: Repair of the gap in the DNA helix by DNA polymerase and DNA ligase after the portion of the strand containing the lesion has been removed by pyrimidine-dimer repair enzymes.
Identifier: GO:0006297
Parent terms: is a DNA metabolic process; part of nucleotide-excision repair
Aspect: biological process
Evidence codes: IBA biological aspect of ancestor

Genes annotated directly (3):
- PolE1 (DNA polymerase epsilon subunit 1): involved in, IBA
- PolD1 (DNA polymerase delta subunit 1): involved in, IBA
- DNAlig4 (DNA ligase 4): involved in, IBA
